microRNA set: PAX9
Species: Homo sapiens
Database: miEAA, NPInter precursor

microRNAs (2):
hsa-mir-107 hsa-mir-6838
